# Defective CYP4F22 causes Ichthyosis, congenital, autosomal recessive 5 (ARCI5)

Organism: Homo sapiens
Source: Harmonizome dataset Reactome Pathways
Set type: pathway
Association: protein-pathway associations from curated pathways
Measurement: association by literature curation

Genes (78):
ACSS1, ACSS2, ADH1A, ADH1B, ADH1C, ADH4, ADH6, ADH7, ALDH1A1, ALDH2, CYP11A1, CYP11B1, CYP11B2, CYP17A1, CYP19A1, CYP1A1, CYP1A2, CYP1B1, CYP21A2, CYP24A1, CYP26A1, CYP26B1, CYP26C1, CYP27A1, CYP27B1,
CYP2A13, CYP2A6, CYP2A7, CYP2B6, CYP2C18, CYP2C19, CYP2C8, CYP2C9, CYP2D6, CYP2E1, CYP2F1, CYP2J2, CYP2R1, CYP2S1, CYP2U1, CYP2W1, CYP39A1, CYP3A4, CYP3A43, CYP3A5, CYP3A7, CYP46A1, CYP4A11, CYP4A22, CYP4B1,
CYP4F11, CYP4F12, CYP4F2, CYP4F22, CYP4F3, CYP4F8, CYP51A1, CYP7A1, CYP7B1, CYP8B1, FDX1, FDX2, FDXR, FMO1, FMO2, FMO3, MAOA, MAOB, NCOA1, NCOA2, NR1H4, PAOX, POMC, PTGIS, PTGS1,
RXRA, SMOX, TBXAS1
